GO term: regulation of progesterone secretion
Species: Macaca mulatta
Database: Gene Ontology annotations
Description: Any process that modulates the frequency, rate or extent of progesterone secretion.
Identifier: GO:2000870
Parent terms: is a regulation of female gonad development; is a regulation of steroid hormone secretion
Regulates: regulates progesterone secretion
Aspect: biological process
Evidence codes: IEA electronic annotation

Genes annotated directly (1):
- GDF9 (growth differentiation factor 9): involved in, IEA
